Gene set: TG(18:3(9Z,12Z,15Z)/20:3n6/18:4(6Z,9Z,12Z,15Z))
Species: Homo sapiens
Database: Harmonizome dataset HMDB Metabolites of Enzymes
Link: http://www.hmdb.ca/metabolites/HMDB55275
Set type: metabolite
Association: protein-metabolite associations by manual literature curation
Measurement: association by literature curation

Genes (34):
MOGAT2 LIPF APOE CPT1B APOC3 APOB APOA1 PNPLA3 MTTP MOGAT1 CPT2 PLB1 SLC27A1 CES1 CPT1A PNPLA4 LPL LIPA DGAT1 APOA5 LIPC APOA4 MGLL PNLIPRP2 CEL
LIPE LIPG CD36 PNLIPRP1 MOGAT3 DGAT2 P4HB CETP PNLIP
